Organism: Homo sapiens
Source: miEAA, miRPathDB Reactome mature

microRNAs (15):
- hsa-miR-130a-3p
- hsa-miR-6716-5p
- hsa-miR-4259
- hsa-miR-488-3p
- hsa-miR-653-5p
- hsa-miR-203a-3p
- hsa-miR-454-3p
- hsa-miR-301a-3p
- hsa-miR-6730-5p
- hsa-miR-615-3p
- hsa-miR-301b-3p
- hsa-miR-4295
- hsa-miR-651-3p
- hsa-miR-3666
- hsa-miR-130b-3p

microRNA set: InlA-mediated entry of Listeria monocytogenes into host cells
